Organism: Xenopus tropicalis
Source: Gene Ontology annotations
Aspect: biological process
Evidence codes: IBA biological aspect of ancestor; IEA electronic annotation; ISS sequence or structural similarity

Genes annotated directly (4):
- prkra (protein activator of interferon induced protein kinase EIF2AK2): involved in, IBA
- dicer1 (dicer 1, ribonuclease III): acts upstream of or within, IEA; ISS | involved in, IBA
- henmt1 (HEN methyltransferase 1): involved in, IBA
- tarbp2 (TARBP2 subunit of RISC loading complex): acts upstream of or within, IEA

GO term: siRNA processing
A process leading to the generation of a functional small interfering RNA (siRNA). Includes the cleavage of double-stranded RNA to form small interfering RNA molecules (siRNAs) of 21-23 nucleotides. May also include amplification of the siRNA by RNA-directed RNA polymerase.
Identifier: GO:0030422
Synonyms: chromatin silencing by small RNA, production of guide RNAs; chromatin silencing by small RNA, production of siRNA; production of guide RNAs involved in chromatin silencing by small RNA; production of guide RNAs involved in RNA interference; production of siRNA involved in chromatin silencing by small RNA; production of siRNA involved in post-transcriptional gene silencing by RNA
Parent terms: is a regulatory ncRNA processing
